oleic acid binding
Escherichia coli K-12, Gene Ontology annotations

Binding to oleic acid, the 18-carbon monounsaturated fatty acid (9Z)-octadec-9-enoic acid.

Identifier: GO:0070538
Parent terms: is a long-chain fatty acid binding
Aspect: molecular function
Evidence codes: IMP mutant phenotype

Genes annotated directly (1):
- fadD (long-chain-fatty-acid--CoA ligase): enables, IMP PMID:9030548
